Organism: Homo sapiens
Source: Probes & Drugs

Targets (4):
- TRXR: biochemical pActivity 6.5
- TXNRD1 (thioredoxin reductase 1): biochemical pActivity 5.4
- TXNRD2 (thioredoxin reductase 2): biochemical pActivity 5.4
- TXNRD3 (thioredoxin reductase 3): biochemical pActivity 5.4

Compound: Bis(2,4-dinitrophenyl)sulfane
